Organism: Homo sapiens
Source: Harmonizome dataset DISEASES Text-mining Gene-Disease Association Evidence Scores 2025
Set type: disease
Association: gene-disease associations from automated text-mining of biomedical literature
Measurement: association by text-mining

Genes (301):
IFNG, HSPD1, CD4, CRP, CPN1, IL10, TNF, IL6, IL1B, CD8A, CXCL8, TLR2, IL17A, IL4, GOLGA5, RFX5, TLR4, NOD1, MYD88, IL1A, IDO1, IDO2, IL5, CSF2, HTRA1,
HSPE1, CASP1, IL2, CNMD, IL13, IL18, CERT1, ALB, CCL2, IFNB1, RAB4A, TLR3, RAB6A, CCL5, CXCL10, VAMP4, RAB39A, NLRX1, TGFB1, IFNA1, PRF1, RAB11A, CCR5, GPT, NOD2,
PXDNL, PXDN, PRTN3, ICAM1, LTF, CEP170, TLR1, CD80, ITGAX, FBXO39, NLRP3, CCL3, CD86, SNX9, COPB1, AMH, TLR9, CD40, NECTIN1, YWHAB, USF1, SNX5, CAMP, CCL4, CXCL1,
MMP9, RAB14, ACE, MPO, CD1D, FOXP3, STX10, HLA-B, ITGAM, NFKB1, STX6, GAPDH, RPP30, AKT1, F2, CSF3, DEFB4A, S100A7, PTPRC, IRF3, ERVW-1, WASF2, VPS29, CKM, ACTB,
CKMT2, CKMT1B, IL1R1, CKB, IL22, SAMM50, SEC11C, SPAG8, CYCS, IFNAR1, FCGR3A, FCGR3B, VCAM1, C3, CD19, GPATCH2, STAT1, GRPEL1, MRAP, MPEG1, TLR5, SEMA3E, VAMP3, IL17RA, SPAG17,
HLA-DQB1, SLC17A1, SLC19A2, ERV3-1, TP53, ERVFRD-1, WASL, SLC35A2, IFNE, MCL1, HLA-DRB1, SEC11A, PIGR, PRL, IL33, NLRC4, TBX21, VAMP8, F3, TNFRSF1A, RAB10, TLR7, SNX6, PRSS55, TFRC,
PIK3CD, REC114, BCL2L11, VAV2, NELFCD, CCDC146, SNX2, KYNU, TLR6, CD83, PIK3CG, PIK3CA, CXCL5, CD44, BCL2, PIK3CB, LAMP1, CASP3, CXCL9, LY96, DEFB4B, ARF1, HSPA4, MYH14, CDC42,
CD40LG, TNFRSF10A, SLPI, SNX1, KLK3, FN1, VAPB, RAB11FIP2, SGMS2, JUN, BIRC3, VAPA, RAB5A, GPT2, PDF, MAPK3, CDH1, IL11, MRC1, IL9, ARF4, CCR7, IFNA2, HLA-DQA1, ITGAE,
LTA, CCL20, SRC, CD276, NLRP1, APOE, MOSPD3, INS, HLA-A, EGF, AHNAK, NCAM1, KRT8, GBP1, CASP8, EMP2, CXCR4, STX5, EEA1, HLA-C, IL15, QRSL1, IL7, CXCL2, EGFR,
FCGR2B, CXCR3, PTGS2, CGAS, ANKRD45, HSPA14, SAA1, ACE2, TLR10, TLR8, GOLGB1, CDSN, P2RX7, LOC102723407, FAS, MMP7, RIPK2, CCNDBP1, GNRH1, FCGR1A, TRAF3, GZMB, ELANE, GOLGA2, IRF5,
CXCL11, MCHR1, ESR1, PLEKHM2, FGF2, SLC25A25, IL23R, CASP5, SELE, CCL11, NFKBIA, CREM, GOLGA6L2, IRF9, RTL10, IL3, MUC1, CD1C, TRIM21, CXCR5, COG4, FCGR2A, WARS2, NOS2, MBL2,
AIM2, DYNLT1, RAB30, H2BC21, B2M, SPARCL1, MYL2, STAT3, CD68, SERPINC1, CT45A6, MAVS, BAX, CTNNB1, SEMA4B, CAPRIN2, PIK3C3, SDC1, OXT, MTOR, MMP2, CD274, SLCO6A1, CLEC4E, BAG1,
OLR1

Set: Chlamydia
